# MFF-related encephalopathy due to mitochondrial and peroxisomal fission defect ORPHA:485421

Organism: Homo sapiens
Source: Enrichr library Orphanet Augmented 2021
Set type: genes associated with a disease
Resource: http://www.orphadata.org/

Genes (101):
AASDHPPT, ACP1, ACTR10, AIMP1, AMZ2, AP3S1, ASF1A, ASNSD1, ATP5MJ, ATP5PF, ATP5PO, ATXN10, CAMLG, CEP20, CGRRF1, CNOT7, COPS3, COPS4, COPS8, COX7A2L, COXFA4, CRIPT, CWC15, DARS1, DCTN6,
DIMT1, ESD, ETFRF1, FKBP3, GET1, GNPAT, GTF2A2, HDDC2, HIGD1A, HIKESHI, HINT1, HPF1, ISCA1, ITGB1BP1, JKAMP, KGD4, LSM1, MALSU1, MDH1, METTL5, MFF, MKKS, MOB4, MRPS14, NAE1,
NDUFA12, NDUFA5, NDUFA6, NDUFAF4, NDUFB3, NDUFB6, NDUFC1, NDUFS4, NDUFS5, NFU1, OCIAD1, ORMDL1, PAIP2, PCMT1, PCNP, POLR2K, POMP, PRKRA, PSMA1, RBM18, RNF7, RTRAF, RWDD1, RWDD4, SAP18,
SEPTIN7, SKP1, SNRNP27, SNX3, SRP14, SRP9, STRAP, TAF9, THOC7, TMA7, TMEM126B, TMEM230, TTC1, UBE2D2, UBE2E3, UBE2V2, UQCRFS1, VBP1, VDAC2, VDAC3, VPS29, VTA1, WASHC3, YWHAQ, ZCCHC17,
ZCRB1
